Organism: Drosophila melanogaster
Source: FlyEnrichr library GO Biological Process GeneRIF Predicted zscore
Set type: genes predicted for the term from their co-expression with genes already linked to it

Genes (12):
- Marcal1 (Marcal1)
- Mcm2 (Minichromosome maintenance 2)
- nito (spenito)
- Cenp-C (Centromeric protein-C)
- feo (fascetto)
- mu2 (mutator 2)
- Sas-4 (Spindle assembly abnormal 4)
- rig (rigor mortis)
- Nup154 (Nucleoporin 154kD)
- elg1 (enhanced level of genomic instability 1)
- Blm (Bloom syndrome helicase)
- asp (abnormal spindle)

Gene set: regulation of kinetochore assembly (GO:0090234)
